Curated Gene Ontology annotations of one organism
Evidence codes: ISS sequence or structural similarity

extracellular region (cellular component, GO:0005576)
- P86672 (Periviscerokinin-2): located in, ISS
- P86675 (Periviscerokinin-1): located in, ISS

Organism: Tarachodes bispinosus
